GO term: phytochrome chromophore biosynthetic process
Species: Candida tropicalis MYA-3404
Database: Gene Ontology annotations
Description: The chemical reactions and pathways resulting in the formation of the phytochrome chromophore. The phytochrome chromophore is a linear tetrapyrrolic prosthetic group covalently attached to the large soluble protein phytochrome. Light absorption by the phytochrome chromophore triggers photoconversion between two spectrally distinct forms of the photoreceptor: Pr, the red light absorbing form, and Pfr, the far red light absorbing form.
Identifier: GO:0048543
Synonyms: phytochrome chromophore anabolism; phytochrome chromophore biosynthesis; phytochrome chromophore formation; phytochrome chromophore synthesis
Parent terms: is a biosynthetic process; is a pigment biosynthetic process
Aspect: biological process
Evidence codes: IEA electronic annotation

Genes annotated directly (1):
- MID1 (Mid1p): acts upstream of or within, IEA
